# bicarbonate binding

Organism: Sus scrofa
Source: Gene Ontology annotations
Aspect: molecular function
Evidence codes: IEA electronic annotation

Binding to bicarbonate ions (CHO3-).

Genes annotated directly (1):
- ADCY10 (adenylate cyclase 10): enables, IEA

Identifier: GO:0071890
Synonyms: CHO3- ion binding binding; hydrogencarbonate binding
Parent terms: is a anion binding
